H1-4K26 methyltransferase activity
Canis lupus familiaris, Gene Ontology annotations

Catalysis of the reaction: S-adenosyl-L-methionine + histone H1-4 L-lysine (position 26) = S-adenosyl-L-homocysteine + histone H1-4 N6-methyl-L-lysine (position 26).

Identifier: GO:0140189
Parent terms: is a histone H1 methyltransferase activity
Aspect: molecular function
Evidence codes: IEA electronic annotation

Genes annotated directly (1):
- EHMT2 (euchromatic histone lysine methyltransferase 2): enables, IEA
